# GO0050709 negative regulation of protein secretion

Organism: Mus musculus
Source: miEAA, miRWalk GO mature

microRNAs (11):
mmu-miR-26a-5p, mmu-let-7b-5p, mmu-miR-17-5p, mmu-miR-181a-5p, mmu-let-7d-5p, mmu-miR-9-5p, mmu-miR-324-3p, mmu-miR-541-5p, mmu-miR-124-3p, mmu-miR-34b-5p, mmu-miR-301b-3p
